# MP_DECREASED_IGE_LEVEL

Organism: Mus musculus
Source: MSigDB 2026.2.Mm, Mammalian Phenotype Ontology

less than normal immunoglobulin class E level

Members (73):
Aicda, Arhgef4, Batf, Bcl3, C3ar1, Card11, Ccr4, Ccr6, Cd19, Cd40, Cd40lg, Chi3l1, Diaph1, Dock2, Ecm1, F2rl1, Fnip1, Fpr2, Fyn, Grhl3, Hmgn5, Hoxc4, Hrh4, Icos, Icosl,
Ifng, Igha, Ighd, Ighe, Ighm, Il13, Il13ra1, Il17a, Il17rb, Il1rl1, Il21r, Il2rg, Il33, Il4, Il4ra, Il5, Il6, Itfg2, Lilrb4a, Lmbr1l, Ltb4r1, Ltbr, Map3k14, Map3k8, Mlh1,
Mmp9, Msh6, Mtmr4, Nfatc1, Nfil3, Nfkb1, Pla2g10, Plpp6, Pou2af1, Ptgdr2, Ptprc, Rac2, Rel, Rxfp2, Sh2d1a, Sharpin, Stat6, Swap70, Tg, Tnfrsf13b, Trip10, Vipr2, Zfp760

Exact source: MP:0002492
